# intracellular mRNA localization

Organism: Bos taurus
Source: Gene Ontology annotations
Aspect: biological process
Evidence codes: IBA biological aspect of ancestor

Any process in which mRNA is transported to, or maintained in, a specific location within the cell.

Genes annotated directly (1):
- STAU2 (staufen double-stranded RNA binding protein 2): involved in, IBA

Identifier: GO:0008298
Synonyms: establishment and maintenance of intracellular RNA localization; intracellular mRNA localisation; mRNA localization, intracellular
Parent terms: is a RNA localization
